OTX2 (orthodenticle homeobox 2)
Homo sapiens, ChEA3 tissue library, heart

Content: genes co-expressed with the factor in samples of this tissue

Co-expressed genes (300):
KCNK12, KCNH5, MIS18A, TMEM92, SNRPD1, SALL4, SRSF12, RIMS2, MARVELD2, RAD51, CPN1, PLPPR5, RUBCNL, GATA3, RUMY4, FOXJ1, TMA16, AGBL5, EME1, CTC-359D24.3, CELF4, TRIM59, CTSV, APOC1, TAC3,
CCDC34, OVOL2, MND1, EPCAM, USP27X, CORO2A, RPL31, CLDN19, SET, SOX21, TMEM97, FAM89A, RCN2, NETO2, RP11-325P15.2, KCNH8, NUFIP1, SNRPF, OCLN, PCDHA5, CENPW, SKP2, ZWILCH, GULP1, S100A14,
RPS27A, DMRTA1, SERINC5, NODAL, DBF4, NPM1, GLCCI1, CMTM7, ATP12A, NR0B1, METAP2, HS3ST3A1, SUMO2, RPS14, BCL11B, SHTN1, GPR83, PRSS16, DMRTA2, MNX1, RP11-603J24.9, ITPRIPL1, SLC6A15, LSM6, RPA3,
MOB3B, CCDC59, RP11-315D16.2, CNTNAP2, RPL41, DUSP4, ZNF695, LINGO2, SOX11, RPS6, ERN2, PCDH8, RPS6KA6, RPS19, GATC, DOC2A, PCDH11Y, RUMY1, SNRPB2, XKR6, FZD5, RPL37, CTBP2, SNX6P1, RPL38,
ACRV1, RPS23, TGIF1, B3GNT4, S100Z, BRD7, RAB17, RPS3, RPL36A, GID8, SLC19A1, RPL15, RSPH9, CLDN10, CNNM2, GPR37, CCKBR, EML5, CENATAC, AUNIP, SEMA3E, ARG2, EPSTI1, RASSF6, RPS26,
EXOSC3, FOXQ1, NKAIN4, ARID3A, APOC1P1, RAD9A, NSUN5P2, EXOSC8, KIF24, RPL35A, RPS15A, TXNDC17, UNC93A, SRP72, RPS2P7, RPL31P11, LSM8, BMP4, EMX1, PABPC3, ST8SIA3, LRRC75A, GDF3, CENPS-CORT, TVP23A,
HJURP, GPR87, MYO19, TIPIN, RPL37A, NSUN7, STK24, PARD6B, RSPO2, TFB1M, WFDC2, FAXC, UMPS, ARL6IP6, MED15P9, RPL34, UBE2R2, DRC12, PROKR1, NLGN4Y, SRSF7, TSPAN6, CCDC152, PRPF40A, TESMIN,
CDCA4, WDHD1, SUPT3H, RDM1, FOXP3, JPT1, ATP6V1C2, HOXA13, ZCCHC9, PPAT, CENPU, RP11-758I14.3, SH2D7, RPL10AP6, TBCA, TRMT112, AC009245.3, CWC27, HNRNPF, CAPN12, RPL22, CTB-96E2.2, PTBP3, NACA4P, DLX3,
POU5F1B, PFDN4, CCDC74BP1, CNIH4, PTRHD1, MYCBP, DEGS2, TTC22, PITX1, MTATP8P1, CNTD1, MMACHC, CIMIP2A, KIF5C, FSCN3, RP11-290O12.1, CABP7, GINS2, RPL23AP57, CTD-2192J16.22, NUDCD2, RPS28, RNASEK-C17orf49, RNF214, C2orf15,
PROSER2, RP11-468E2.2, P3H2, TFAP2A, BRF2, DDTL, KCNK10, FAM181B, ARL4D, RP11-312J18.5, DPP10, KLRG2, PIMREG, RPLP1, UTP3, SLC30A8, MTF2, TRPC5, CYRIB, GPR37L1, HPCA, NPC2, DLX4, P2RY11, TMEM200B,
SMAGP, RP11-356M20.2, DLX5, NLGN4X, NGDN, SYCE1L, CATSPERH, SETD6, CENPP, RAN, YEATS4, SMNDC1, P2RX5-TAX1BP3, RASSF10, RP11-341N2.5, TOMM22, NSUN5, MAGOHB, SNX22, UBA52, GCC1, NLN, KMO, NSA2, SNX24,
DPPA3, DMRT1, ZIC2, EGFL8, RPL23AP31, ZNF281, GTF2IRD1P1, ESRP1, FAM86C2P, RPL27A, RBM11, RPL23AP61, PRR11, SLC25A17, B3GAT2, HPGD, ANO7, CDCA7, TBR1, SNRPG, HMGB1P5, AJAP1, CXCL14, EIF2S2, CLUL1
